IRAK4 (interleukin 1 receptor associated kinase 4)
Homo sapiens, KEA3, PhosD.All library

Content: substrates predicted by PhosD

Predicted substrates (22):
- AKT1 (AKT serine/threonine kinase 1)
- BCL10 (BCL10 immune signaling adaptor)
- BTK (Bruton tyrosine kinase)
- CAMKK2 (calcium/calmodulin dependent protein kinase kinase 2)
- CHUK (component of inhibitor of nuclear factor kappa B kinase complex)
- COQ8A (coenzyme Q8A)
- FADD (Fas associated via death domain)
- IKBKB (inhibitor of nuclear factor kappa B kinase subunit beta)
- IRAK1 (interleukin 1 receptor associated kinase 1)
- IRAK2 (interleukin 1 receptor associated kinase 2)
- IRAK3 (interleukin 1 receptor associated kinase 3)
- IRAK4 (interleukin 1 receptor associated kinase 4)
- MAP3K3 (mitogen-activated protein kinase kinase kinase 3)
- MAP3K7 (mitogen-activated protein kinase kinase kinase 7)
- MAPK14 (mitogen-activated protein kinase 14)
- MYD88 (MYD88 innate immune signal transduction adaptor)
- NLRP12 (NLR family pyrin domain containing 12)
- NTRK3 (neurotrophic receptor tyrosine kinase 3)
- PRKCD (protein kinase C delta)
- PRKCI (protein kinase C iota)
- PRKCZ (protein kinase C zeta)
- RIPK2 (receptor interacting serine/threonine kinase 2)
